Relations of Homo sapiens CTNNB1 in MSigDB transcription factor motif sets, through Pathway Commons

CTNNB1 has its expression controlled by FOXO4; HOXA4; LEF1; RUNX1; SOX5; SOX9; SRY; STAT4; STAT6.